# TG(22:0/20:5(5Z,8Z,11Z,14Z,17Z)/22:4(7Z,10Z,13Z,16Z))

Organism: Homo sapiens
Source: Harmonizome dataset HMDB Metabolites of Enzymes
Set type: metabolite
Association: protein-metabolite associations by manual literature curation
Measurement: association by literature curation

Genes (34):
- APOB (apolipoprotein B)
- CPT2 (carnitine palmitoyltransferase 2)
- LIPC (lipase C, hepatic type)
- LIPF (lipase F, gastric type)
- MTTP (microsomal triglyceride transfer protein)
- MOGAT2 (monoacylglycerol O-acyltransferase 2)
- APOA4 (apolipoprotein A4)
- CETP (cholesteryl ester transfer protein)
- SLC27A1 (solute carrier family 27 member 1)
- LIPA (lipase A, lysosomal acid type)
- DGAT2 (diacylglycerol O-acyltransferase 2)
- CES1 (carboxylesterase 1)
- PNLIPRP1 (pancreatic lipase related protein 1)
- CPT1B (carnitine palmitoyltransferase 1B)
- CEL (carboxyl ester lipase)
- APOA1 (apolipoprotein A1)
- APOA5 (apolipoprotein A5)
- PNLIP (pancreatic lipase)
- MGLL (monoglyceride lipase)
- LIPG (lipase G, endothelial type)
- DGAT1 (diacylglycerol O-acyltransferase 1)
- P4HB (prolyl 4-hydroxylase subunit beta)
- MOGAT3 (monoacylglycerol O-acyltransferase 3)
- LPL (lipoprotein lipase)
- APOC3 (apolipoprotein C3)
- PNPLA3 (patatin like domain 3, 1-acylglycerol-3-phosphate O-acyltransferase)
- PNLIPRP2 (pancreatic lipase related protein 2 (gene/pseudogene))
- APOE (apolipoprotein E)
- MOGAT1 (monoacylglycerol O-acyltransferase 1)
- CD36 (CD36 molecule (CD36 blood group))
- CPT1A (carnitine palmitoyltransferase 1A)
- PLB1 (phospholipase B1)
- LIPE (lipase E, hormone sensitive type)
- PNPLA4 (patatin like domain 4, phospholipase and triacylglycerol lipase)

Link: http://www.hmdb.ca/metabolites/HMDB46922
